Organism: Homo sapiens
Source: Harmonizome dataset NURSA Protein Complexes
Set type: protein complex
Association: protein-protein complex associations by identification of protein in complex recovered using IP-MS
Measurement: protein complex by immuno-precipitation followed by mass spectrometry

Genes (67):
TUBB, MKI67, HSPA5, PRKDC, EXOSC2, CBLB, RPS4Y1, STX16, DNM2, NUMA1, RPL7, FLNA, PRPF19, NAT10, RPLP0, CDC42BPA, PCMTD1, DDB1, TFDP1, UBQLN4, MCCC1, PCBP1, TOP2B, HSPA6, HSPB1,
NMNAT1, DDX5, E2F4, DLAT, DLST, HSPA8, RB1, WDHD1, HSPA1B, PDHX, RSF1, RPS8, KIF11, TFDP2, LARS1, TUBB6, TOP2A, RPL13A, RPS4X, RPL14, EIF3C, RBBP7, HSPA1L, GRIP2, HSPA2,
TUBB2A, SF3B1, KIF1A, DDX39A, PBRM1, TUBA3E, TUBB4B, EXOSC9, DSG1, LMNA, RIF1, RBL2, YBX1, HNRNPK, TUBA1C, CAPN15, DDX3Y

Gene list: BL6523 (E2F4)
